Transcription factor: TfIIB (Transcription factor IIB)
Organism: Drosophila melanogaster
Source: TFLink, small- and large-scale evidence (part 2 of 2)

Targets, continued:
dare Dark Datp daw Daxx dbe dbeta3GnT Dbp21E2 Dbp45A Dbp73D Dbp80 dbr dco Dcp-1 DCP1 Dcps Dcr-1 Dcr-2 Dcr-2-RA DCTN1-p150 DCTN2-p50 DCTN3-p24 DCTN4-p62 DCTN5-p25 DCTN6-p27
Dd Ddx1 Ddx56 Deaf1 Debcl DEF8 Dek Dek-RC del deltaCOP deltaCOP-RB Den1 DENR Der-1 Der-2 Dera Desat1 Det Df31 Dfd Dg Dgat2 Dgk Dgkepsilon dgo
Dgp-1 dgrn dgt1 dgt2 dgt4 dgt5 dgt6 Dh44 Dh44-R2 Dhc36C Dhc64C dhd Dhdds Dhfr Dhit Dhod DhpD Dhpr Dhrs4 Dhx15 dia Diap1 Diap2 Dic1 did
didum didum-RC Diedel Dif dikar dind Dip-B Dip-C DIP-epsilon DIP1 DIP1-RB DIP2 Dip2-RA Dis3 Dis3-RA Dis3l2 disco disco-r disp dj-1beta dl Dlc90F dlg1 Dlg5 Dlic
Dlip1 Dlip2 Dlip3 dlp dlt dm1 dmGlut dmpd dmrt93B dmt Dmtn Dna2 Dnaaf5 DnaJ-1 DnaJ-60 DnaJ-H DnaJ-H-RB DNAlig1 DNAlig3 dnc dnk dnr1 dnt Dnz1 Doa
dob dock dod Dok Dolk dom dome dop dor Dora dos Dp Dp1 dp22 dpa Dpck DPCoAC Dph1 Dph2 Dph4 Dph5 Dpit47 Dpm2 Dpm3 DppIII
dpr14 dpr18 dpr19 dpr2 dpr20 Dpy-30L1 Drak Drat dre4 Dredd Dref Drep-2-RC Drep1 Drep2 Drgx Drice drk drl drm drn dro6-RA Droj2 Dronc drongo drongo-RC
drongo-RE drosha Drp1 drpr Drsl6 Dscam1 dsd dsd-RA dsh Dsp1 dsx dtn Dtwd2 Duba DUBAI dup Dus1 Dus3 Dus4 dUTPase dve dwg dx Dyb Dyb-RC
Dyrk2 Dyrk3 Dyro Dys Dysb E(bx) E(Pc) e(r) E(spl)m2-BFM E(spl)m3-HLH E(spl)mbeta-HLH E(var)3-9 e(y)2b e(y)3 E23 E2f1 E2f2 E3 ea Eaat1 Eaf Eaf6 eag ear eas
east east-RB Eato Eb1 Eb1-RA Eb1-RF ebd1 ebd2 ebi ec ecd Echs1 eco EcR ECSIT Ect3 Edc3 Edem1 Edem2 Edg84A edl EDTP eEF1alpha1 eEF1alpha2 eEF1beta
eEF1delta eEF1gamma eEF2 eEF5 Efa6 eff Efr eg Egfr Egfrap egg egh egl Eglp1 Eglp4 Egm egr Eh Ehbp1 eIF1 eIF1A eIF2alpha eIF2B-gamma-RA eIF2Balpha eIF2Bbeta
eIF2Bdelta eIF2Bepsilon eIF2beta eIF2Bgamma eIF2D eIF2gamma eIF3a eIF3b eIF3c eIF3d1 eIF3e eIF3f1 eIF3g1 eIF3h eIF3i eIF3j eIF3k eIF3l eIF3m eIF4A eIF4E1 eIF4E6 eIF4EHP eIF4G1 eIF4G2
eIF4H1 eIF5 eIF5B eIF5B-RB eIF6 Eip63E Eip63F-1 Eip74EF Eip75B Eip78C elB elg1 elgi elm EloA EloB EloC Elp1 Elp2 Elp3 Elp5 Elp6 Elys ema emb
emc EMC1 EMC2A EMC2B EMC3 EMC4 EMC5 EMC6 EMC7 EMC8-9 emei emp EMRE ems ena enc EndoA EndoB EndoG EndoGI endos Eno enok enok-RA ens
ens-RA Ent1 Ent2 Eo Eogt Epg5 Eph Eph-RC Ephrin Eps-15 epsilonCOP Ercc1 eRF1 eRF3 ergic53 Ero1L ERp44 ERp60 ERR esc escl esg esn Esyt2 Etf-QO
Etfb Ets21C Ets96B Ets97D Evi5 ewg ex exd Exn Exo84 exo84-RA exu ey Faa fab1 fabp faf fal Fam92 Fancd2 FANCI Fancm fand fas fas-RA
Fas1 Fas2 Fas3 FASN1 Fatp1 Fatp3 fax fbl Fbl6 fbp Fbw5 FBXO11 Fbxo42 Fdh fdl Fdx2 FeCH Fem-1 Fen1 fend feo FER Fer1HCH Fer1HCH-RB Fer2LCH
Fer3 fest Fgop2 Fhos Fib Fibp Fic fidipidine Fie Fili Fili-RC Fim Fim-RC Fim-RD Fip1 fipi Fis1 Fit1 Fit2 Fitm fiz Fkbp12 Fkbp14 Fkbp39 Fkbp59
fl(2)d Flacc Flad1 FLASH flfl fliI fln Flo2 flr flw Fmo-2 Fmr1 fmt fng Fnta fog foi fok for form3 form3-RA FoxK foxo Fpgs1 Fpps
fra fra-RA fray frc FRG1 frj Frl Frq Frq2 frtz fru fry Fs fs(1)h fs(1)K10 fs(1)N fs(1)Yb Fs(2)Ket fs(2)ltoPP43 fs(2)ltoPP43-RA fs(2)ltoPP43-RB fsd Fsn ftz-f1 fu
Fuca FucT6 FucTA FucTB Fum1 Fur1 Fur2 fus fuz fwd fwe fz fz2 fz4 fzo fzr fzy g G9a Gabat GABPI Gadd45 Gale galectin galectin-RA
Galk galla-1 galla-2 Galphaf Galphai Galphao Galphaq Galphas Galt GalT1 gammaCOP gammaSnap1 gammaTub23C gammaTub37C GAPcenA Gapdh1 Gapdh2 GAPsec Gart garz gas Gas41 Gasp Gasz GatA
GATAd GatB GatC gb gbb Gbeta13F Gbeta5 Gbeta76C Gbs-70E GC1 GCC185 GCC88 gce gce-RA GckIII gcl Gclc Gclm Gcn2 Gcn5 Gcna GCS1 GCS2alpha GCS2beta Gdap1
Gdap2 Gdh Gdi gdl Ge-1 Gef26-RC GEFmeso gek Gel Gem2 Gem3 geminin Gen gfA-RA Gfat2 gft-RB Gga Ggamma1 gh06087 ghi gig GIIIspla2 GILT1 Gint3 Gip
Girdin gish Git Gk2 GLaz GLaz-RA GlcAT-I GlcAT-P GlcAT-S GlcT glec Glg1 Gli GlnRS glo Glo1 glob1 GLS Glt glu GluProRS Glut4EF Glyat Glycogenin-RB Glyp
Glys GM130 Gmap Gmer GMF Gmppa GNBP3 Gnf1 Gnmt Gnpat Gnptab gny goe gol Golgin245 Golgin84 Gorab Gos28 Got1 Got2 Got2-RA Gp150 Gp150-RC Gp210 Gp93
Gpat4 Gpdh1 Gpdh3 GPHR Gpi1-RA Gpo1 gpp Gprk1 Gprk2 Gr5a Gr63a Gr94a Gr97a Graf GramD1B Grasp65 grau grh Grip Grip128 Grip163 Grip75 Grip84 Grip91 grk
GrlHz grn grnd gro grp Grp170 grsm Grx3 Grx5 gry gry-RB gs Gs1 Gs1l Gs2 Gsc GstD1 GstD11 GstD2 GstD3 GstD7 GstD9 GstD9-RA GstE1 GstE10
GstE11 GstE12 GstE13 GstE14 GstE3 GstE7 GstE8 GstO1 GstO2 GstO3 GstS1 GstT1 GstT2 GstT3 GstT4 Gtp-bp Gtpx gudu Gug gukh gus gw gwl GXIVsPLA2 GYC
Gyc76C Gycalpha99B Gycbeta100B Gyg gzl H H15 Hacd1 Hacd2 Hacl Hakai ham hang Hap40 Hasp Haspin Hat1 hay hbs hbs-RB HBS1 Hcf Hcs hd HDAC1
HDAC3 HDAC4 HDAC4-RB HDAC6 HDAC6-RB heca hdly hdm hebe hec Hecw heix Hel25E Hel89B Helz Hem HemK1 HemK2 Hen1 heph her HERC2 Herc4 Herp Hers
Hex-A Hexim hfp hfw Hgsnat Hibch Hil Hinfp HINT1 HIP HIP-R Hip1 Hip14 HipHop Hipk HIPP1 Hira His1:CG33864 His2Av His3 His3.3A His3.3B His4:CG31611 HisCl1 HisRS
HisT hiw Hk HLH4C hlk Hmbs Hmg-2 Hmgcl Hmgcr HmgD Hmgs HmgZ Hml Hmr Hmt-1 Hmt4-20 Hmu Hmu-RA Hnf4 hng1 hng2 HnRNP-K Ho hob hoip
homer homer-RB hook hop Hou how HP1b HP1c HP1D3csd HP4 HP5 HP5-RB Hph hpo hppy HPS1 HPS4 Hr3 Hr38 Hr39 Hr4 Hr51 Hr78 Hr96 Hrb27C
Hrb87F Hrb98DE Hrd3 hrg hrm Hrs Hs2st Hs6st Hsc70-3 Hsc70-4 Hsc70-5 Hsdl2 Hsepi Hsf Hsl Hsp110 Hsp22 Hsp23 Hsp26 Hsp27 Hsp60A Hsp67Bc Hsp68 Hsp70Ba Hsp83
HSPC300 hth htk HtrA2 hts htt Hus1-like HUWE1 hwt Hyccin hyd Hydr1 Hydr2 Hyls1 hyx hzg I-2 Ibf1 Ibf2 Ice1 Ice2 ich icln ics ida
ida-RA idc Ide Idgf2 Idgf3 Idgf6 Idh Idh-RC Idh3a Idh3b Idi if ifc Ifrd1 IFT43 IFT52 IFT57 Ih Ih-RF Ih-RH ihog IKKepsilon IleRS Ilk Ilp5
Ilp8 IM18 imd Imp Impbeta11 ImpE3 ImpL2 inaE inc Incenp Indy Ing3 Ing5 Ino80 Inos INPP5E InR insc IntS1 IntS11 IntS14 IntS2 IntS3 IntS4 IntS6
IntS8 inv Invadolysin Inx2 Inx5 Ip259 IP3K1 IP3K1-RA IP3K2 Ip6k IPIP Ipk1 Ipk2 iPLA2-VIA Ipo9 Ipp Ir-RC Ir48c Ir60b Ir60e Ir76a Irbp Irbp18 Irc ire-1-RC
Ire1 Irk1 Irk3 Irp-1A Irp-1B IRSp53 Iru IscU Isha isoQC Ist1 Iswi ItgaPS5 Itgbn ITP itpl1 itpl2 Itpr ix Iyd jagn janA janB jar Jarid2
Jasper jdp jet jet-RA Jhbp4 Jhe2 Jheh1 Jheh2 JhI-21 JhI-26 jigr1 JIL-1 jim jing JMJD5 JMJD6 JMJD7 jog-RB Jon65Ai jp Jra jtb JTBR jub jumu
Jupiter jvl Jwa JYalpha Kank Kap-alpha1 Kap-alpha3 Kap3 kappaTry Karl Karl-RB Karybeta3 Kat60 katanin-60-RA kay kcc Kcmf1 KdelR Kdm2 Kdm3 Kdm4A Kdm4B Kdm5 kdn Kdsr
Keap1 Kebab kek1 kek1-RA kek4 kek5 kel ken kermit key KFase Khc Khc-73 kibra Kif3C kin17 kipf kirre kirre-RA kis kis-RA kis-RC klar Klc KLHL18
Klp10A Klp3A Klp64D Klp67A Klp68D Klp98A klu Kmn1 Kmn2 kmr koi koi-RA koko koko-RF Kots KP78a KP78b Kpc1 Kpc2 Kr-h1 Kr-h2 kra kraken kri krimp
Krn KrT95D krz ksh ksr kst kto Ku80 Kua kug kuk kuk-RB Kul kune kuz Kyat kz L l(1)10Bb l(1)G0020 l(1)G0196 l(1)G0289 l(1)G0320 l(1)G0469 l(2)05287
l(2)05714 l(2)05714-RB l(2)09851 l(2)10685 l(2)34Fd l(2)37Bb l(2)dtl l(2)gd1 l(2)k01209 l(2)k04810 l(2)k05819 l(2)k05819-RB l(2)k09022 l(2)k09848 l(2)k09913 l(2)k10201 l(2)k14505 l(2)not2 l(2)SH0834 l(2)tid l(3)04053 l(3)05822 l(3)07882 l(3)72Dn l(3)73Ah
l(3)76BDm l(3)80Fg l(3)80Fj l(3)82Fd-RB l(3)82Fd-RG l(3)82Fd-RJ l(3)82Fd-RM l(3)82Fd-RN l(3)82Fd-RQ l(3)87Df l(3)L1231 l(3)mbt l(3)neo43 l(3)psg2 L2HGDH La La2 Lac lace Lam lama LamC Lamp1 Lamtor1 Lamtor5
LanA LanB1 LanB2 lap Lap1 Lapsyn Lar lark larp Larp4B Larp7 Las Lasp lawc lbe lbk lbk-RA lbm LBR Lcp2 Lcp3 Lcp9 Ldaf1 ldbr Ldh
lds Leash lectin-22C lectin-24Db lectin-28C lectin-33A Lectin-galC1 Letm1 LeuRS LeuRS-m levy lgs Lhr lig lili lilli Lim1 LIMK1 lin lin-28 lin-52 Lint-1 Lip4 Liprin-alpha Liprin-beta
Lipt1 Lis-1 Lk6 Lkb1 LKRSDH lmgA lmgB Lmpt lncRNA:CR32368 Lnk Lnpk loaf lobo loco loj lok lola lolal Lon loqs lost LPCAT Lpin LpR1 LpR2
Lpt lqf lqfR Lrch LRP1 Lrp4 Lrpprc2 LRR Lrr47 Lrrk Lsd-1 Lsd-2 LSm1 Lsm10 Lsm10-RA Lsm11 Lsm12a LSm3 LSm7 lsn Lst8 Ltn1 LTV1 luna lush
lute lva lwr LysB LysRS LysX lz Lztr1 m-cup M1BP M6 M7BP mab-21 mAcon1 Mad Mad1 mad2 Madm maf-S Maf1 MAGE Magi mago MagR magu
mahe mahj mal mam mamo mamo-RC MAN1 Manf Map205 Map60 MAPk-Ak2 Marc Marf Marf1 mars mask Mat1 Mat89Ba mats Mau2 mav Max mbc mbc-RA MBD-like
MBD-R2 mbf1 mbl mbm mbo Mbs Mbs-RA mbt Mccc1 Mccc2 Mcm2 Mcm3 Mcm5 Mcm6 Mcm7 MCPH1 Mcr Mct1 MCTS1 MCU mdcds_23070 Mdh1 Mdh2 mdlc Mdr49
mdu mdy me31B Mec2 Med MED1 MED10 MED11 MED14 MED15 MED16 MED17 MED18 MED19 MED20 MED21 MED22 MED23 MED25 MED26 MED27 MED28 MED30 MED31 MED4
MED6 MED7 MED8 MED9 Mef2 mEFG1 mEFTs mEFTu1 Megf8 mei-217 mei-218 mei-38 mei-41 mei-9 mei-P22 mei-P26 mei-S332 mei-W68 Meics meigo Mekk1 Meltrin Membrin Men Men-b
MEP-1 Mes2 Mesh1 MESK2 MESR3 MESR4 MESR4-RB MESR6 Met MetRS MetRS-m Mettl14 Mettl2 Mettl3 Mettl4 mew Mfap1 mfas mfas-RG mfas-RJ mfas-RK mfas-RO Mfe2 mfr mfrn
MFS10 MFS14 MFS15 MFS16 MFS17 MFS18 MFS3 Mgat1 Mgat2 Mgat3 Mgat4a mge mgl mgr Mgstl Mgstl-RA mh Mhcl Mi-2 mia mia-RA mia-RB mib1 mib2 Mic26-27
Mical MICAL-like MICU1 mid mIF2 mIF3 Miga milt mim mindy3 Mink mino mio Mio-RE mip120 mip130 mip40 miple2 Miro mirr Mitofilin mkg-p Mkk4 Mkp MKP-4
Mkp3 Mkrn1 Mks1 Mlc-c mld mld-RA mldr mle Mlf Mlh1 mlt Mmp1 Mmp1-RC Mmp1-RD Mmp2 Mms19 mms4 mmy mnb mnd mnd-RE MnM Mnn1 Mnr Mnt
Mo25 Mob2 Mob3 Mob4 Moca-cyp Mocs1 Mocs2A Mocs2B mod mod(mdg4) modSP Moe mof moi mol mon2 Mondo mop mor morgue Mos Mov10 Mp MP1 Mpc1
Mpcp2 Mpi Mpp6 Mppe Mps1 mr mre11 mRF1 MRG15 MrgBP Mrgn1 mri mrj mrn MRP Mrp4 mRpL1 mRpL10 mRpL11 mRpL12 mRpL13 mRpL15 mRpL17 mRpL18 mRpL19
mRpL2 mRpL2-RA mRpL22 mRpL23 mRpL24 mRpL3 mRpL30 mRpL32 mRpL33 mRpL34 mRpL35 mRpL36 mRpL37 mRpL38 mRpL39 mRpL4 mRpL40 mRpL41 mRpL42 mRpL43 mRpL45 mRpL46 mRpL47 mRpL48 mRpL49
mRpL50 mRpL52 mRpL53 mRpL55 mRpL9 mRpS10 mRpS11 mRpS14 mRpS16 mRpS17 mRpS18A mRpS18B mRpS18C mRpS21 mRpS22 mRpS23 mRpS25 mRpS26 mRpS28 mRpS29 mRpS30 mRpS31 mRpS34 mRpS35 mRpS5
mRpS6 mRpS7 mRpS9 Mrtf Mrtf-RC mrva ms(3)K81 msb1l MSBP msd1 msd5 Msh6 msi msi-RB msk msl-1 msl-2 msl-3 msn Msp300 msps MsrA mst Mst36Fa Mst36Fa-RA
Mst85C mt:ND4L MTA1-like Mtap Mtch mtd mtDNA-helicase mTerf3 mTerf5 MTF-1 mtgo mthl1 mthl10 mthl14 mthl2 mthl3 mthl5 mthl7 mthl9 Mtl mtm Mtmr6 MtnA MtnD MtnE
Mgtor Mtp Mtpalpha Mtpbeta Mtr3 Mtr4 mts mtsh mtSSB mTTF mtTFB1 mtTFB2 mub muc mud Mul1 Mulk Mur11Da Mur2B mura mura-RC mus101 mus101-RA mus201 mus301
mus302 mus304 mus312 muskelin mute Muted mv Mvb12 Mvd Mvl mxc mxc-RA mxt Myb Mybbp1A Myc myd Myd88 myo Myo31DF Myo61F MYPT-75D mys Myt1 N
Naa15-16 Naa20A Naa30A Naa40 Naa60 Naa80 Nab2 nac Nacalpha nAChRalpha7 nAChRbeta3 NaCP60E nAcRbeta-21C-RB Nadk1a Nadk1b Nadk2 Nadsyn Nagk Naglu Nak NANS Nap1 NaPi-III NAT1 Naus
Naxd Naxe Nazo Nbr NC2alpha NC2alpha-RA NC2beta Nca Ncc69 ncd nclb ncm Ncoa6 Nct ND-13B ND-15 ND-18 ND-19 ND-20 ND-24 ND-30 ND-39 ND-42 ND-49 ND-51
ND-75 ND-ACP ND-AGGG ND-ASHI ND-B12 ND-B14 ND-B14.5A ND-B14.5B ND-B14.7 ND-B15 ND-B16.6 ND-B17 ND-B18 ND-B22 ND-B8 ND-MLRQ ND-MNLL ND-MWFE ND-PDSW ND-SGDH Ndae1 Ndc1 Ndc80 Ndf Ndfip
NdufA3 NdufV3 neb Neb-cGP nebu Nedd4 Nedd8 nej Nelf-A NELF-B Nelf-E Nemp nemy Neos Nep1 Nep7 Nepl16 Nepl3 Nepl4 Nepl8 nero nes nesd net NetA
neur Nf-YA Nf-YB Nf-YC Nf1 NFAT Nhe1 Nhe2 Nhe3 NHP2 NijB NimC3 Nin ninaG Nipped-A Nipped-B Nipsnap NitFhit nito NK7.1 NKAIN nkd NLaz Nle Nlp
nmd Nmda1 Nmdar1 Nmdmc nmdyn-D6 nmdyn-D7 Nmnat nmo Nmt Nna1 Nnf1a Nnf1b Nnk Nnp-1 Noa36 noc Noc1 nocte nod noi nolo nom Non1 Non2 Non3
nonA nonA-l nonC Nop17l nop5 Nop56 Nop60B nopo Nopp140 nord nord-RA norpA Nost not Not1 Not1-RE Not10 Not11 Not3 Np Npc1a Npc2a Npc2b Nph Npl4
Nplp2 Nprl3 Nrd1 Nrg nrm Nrt nrv1 nrv2 nrv3 Nrx-IV Ns1 Ns2 Ns3 Ns4 NSD Nse1 Nsf2 nsl1 nSMase nst Nsun2 Nsun5 Nt5a Nt5b Nt5c
Ntan1 Ntf-2 Ntf-2r Nthl1 Ntmt NTPase NtR NtR-RA Nuak nub Nubpl NUCB1 nudC nudE nuf nuf-RB Nuf2 Nufip Nufip-RA Nulp1 numb Nup107 Nup133 Nup153 Nup154
Nup160 Nup188 Nup205 Nup214 Nup35 Nup358 Nup37 Nup43 Nup44A Nup50 Nup54 Nup58 Nup62 Nup75 Nup93-1 Nup93-2 Nup98-96 Nurf-38 nwk nwk-RA nxf2 Nxf3 nxf4 Nxt1 O-fut1
oaf Oat Oatp30B Oatp30B-RC Oatp58Dc Oatp74D obe Obp47b Obp56b Obp93a Obp99b oc ocm Ocrl Octbeta2R Oda Odj OdsH Oga Ogdh Ogg1 ogre olf186-M olf413 Oli
omd ome opa Opa1 opa1-like-RA Opbp opm or Or67b Or71a Or88a Orai orb orb-RA orb-RD orb2 Orc1 Orc2 Orc3 Orc4 Orc5 Orc6 Orcokinin Orct ORF1
orion ORMDL Orp8 osa Osbp Oseg2 Oseg5 osi Osi2 osp Ost48 OstDelta Ostgamma osy Ote otp out ova ovo ox OXA1L Oxp oys p p115
p120ctn p120ctn-RA p130CAS p130CAS-RA p190 p24-1 P32 p38a p38b p47 p53 P58IPK P5CDh1 P5cr P5cr-2 p8 Pa1 pAbp Pabp2 pad Paf-AHalpha Paics pain Paip1 Paip2
Pak Pak3 Pal1 pall pan PAN2 PAN3 Panx papi PAPLA1 Papss Papss-RD Papst2 par-1 Parg Paris park parvin pasha pasha-RA pasi1 pasi2 Pask Past1 Past1-RB
Pat1 path Patj Patr-1 Patronin Patsas pav Pax Pax-RF Pbgs pbl Pbp49 Pbp95 Pc Pcd Pcf11 Pcf11-RA pch2 PCID2 Pcif1 pck pck-RC Pcl pcm Pcmt
PCNA PCNA2 pcs pcx Pcyt1 PDCD-5 Pdcd4 Pde11 Pde6 Pde8 Pde9 pdgy Pdha Pdhb Pdi Pdk Pdk1 pdm3 Pdp Pdp1 pds5 Pdss2 PDZ-GEF peb Pect
Pef peg PEK pelo Pen pen-2 peng Pep Pepck pes Pex1 Pex10 Pex11 Pex11c Pex12 Pex13 Pex14 Pex16 Pex19 Pex2 Pex23 Pex3 Pex5 Pex6 Pez
Pez-RA Pfas Pfdn1 Pfdn2 Pfdn4 Pfdn5 Pfdn6 Pfk Pfrx Pfrx-RA Pgam5 Pgant1 pgant10 Pgant3 Pgant35A Pgant4 Pgant5 Pgant6 Pgant7 Pgant9 PGAP1 PGAP2 PGAP3 PGAP5 Pgd
Pgi Pgk Pglym78 PGRP-LA PGRP-LB PGRP-LC PGRP-LD PGRP-LE PGRP-LF PGRP-SA PGS1 ph-d ph-d-RB ph-p PH4alphaEFB Phae1 Phb1 Phb2 PheRS-m Phf5a Phf7 PhKgamma PhKgamma-RA pho phr
phr6-4 Phs phtf phu phyl PI31 Pi3K21B Pi3K68D Pi3K92E Pi4KIIalpha Pi4KIIalpha-RB Pi4KIIIalpha pic PICK1 pico Picot pie Piezo Pif1 Pif1A Pif1B PIG-B PIG-C PIG-F PIG-G
PIG-H PIG-M PIG-N PIG-P PIG-Q PIG-T PIG-U PIG-V PIG-Wa PIG-Wb PIG-X PIG-Z pigeon pigs Pih1D1 pim Pink1 Pino pins pinta PIP4K pippin pira pirk Pis
Pisd pit pita Pits Pitslre piwi pix pk Pk34A Pk34A-RA Pk92B-RC Pka-C1 Pka-C3 Pka-R1 Pka-R2 pkaap Pkc98E Pkn Plap Plc21C Pld Pld3 Pldn Plekhm1 PlexA
plexA-RB PlexB Pli pll Plod Plp plu plum plx PMCA Pmi PMP34 Pms2 png Pngl PNKP PNPase pnr pns pnt pnut PNUTS Poc1 pod1 poe
Pof PolA1 DNApol-epsilon DNApol-epsilon-RA PolA2 PolD1 PolD3 POLDIP2 PolE1 PolE2 PolE4 PolG2 PolH PolI polo PolQ Polr1A Polr1B Polr1C Polr1D Polr1E Polr1F Polr1H Polr2A Polr2C Polr2D Polr2E
Polr2F Polr2G Polr2H Polr2I Polr2J Polr2K Polr2L Polr2M Polr3A Polr3B Polr3C Polr3D Polr3E Polr3G PolrMT polybromo polybromo-RA PolZ1 PolZ2 Pomp pon pont Pop1 Pop2 Pop4
Pop5 porin POSH Poxm Pp1-87B Pp1alpha-96A Pp2A-29B PP2A-B'-RC PP2A-B'-RK Pp2B-14D PP2C Pp2C1 Pp4-19C Ppa ppan Ppat-Dpck Ppcdc Ppcs PpD3 Pph13 ppk29 ppk5 ppl PPO3 Ppox
PPP1R15 PPP4R2r pps pps-RA Ppt1 Ppt2 PpV PQBP-1-RA PQBP1 pr prage PRAS40 Prat prd1 pre-mod(mdg4)-AA pre-mod(mdg4)-AB pre-mod(mdg4)-AD pre-mod(mdg4)-AE pre-mod(mdg4)-B pre-mod(mdg4)-C pre-mod(mdg4)-E pre-mod(mdg4)-G pre-mod(mdg4)-H pre-mod(mdg4)-I pre-mod(mdg4)-J
pre-mod(mdg4)-K pre-mod(mdg4)-L pre-mod(mdg4)-N pre-mod(mdg4)-O pre-mod(mdg4)-P pre-mod(mdg4)-T pre-mod(mdg4)-U pre-mod(mdg4)-V pre-mod(mdg4)-W pre-mod(mdg4)-X pre-mod(mdg4)-Y pre-mod(mdg4)-Z prel Prestin Prestin-RA prg Prim2 primo-1 Prip PRL-1 Proc-R prod prominin-like pros Prosalpha2
Prosalpha5 Prosalpha6 Prosalpha7 Prosap Prosbeta1 Prosbeta2 Prosbeta2R2 Prosbeta3 Prosbeta4 Prosbeta5 Prosbeta6 Prosbeta7 Prp16 Prp18 Prp19 Prp3 Prp31 Prp38 Prp40 Prp4k Prp5 Prp8 Prps Prtl99C prtp
Prx2 Prx3 Prx4 Prx5 Prx6c ps ps-RK Psa Psa-RA Psa-RC Psc Psf1 Psf2 Psf3 Psi psidin PSMG1 Psn psq Pss pst pst-RE Pstk ptc Pten
pths Ptip PTP-ER Ptp4E Ptp4E-RC Ptp52F Ptp61F Ptp69D Ptp99A Ptpmeg Ptpmeg2 PTPMT1 Ptth Ptx1 puc puf pug pum puml Pur-alpha Pus1 Pus10 Pus7 put put-RA
Pvf1 Pvf2 Pvr Pvr-RA Pvr-RF px px-RC pxb Pxn PXo Pxt pyd pyd-RJ pyd3 pygo PyK Pym pyr Pyroxd1 pyx pzg QIL1 qkr58E-1 qkr58E-2 qkr58E-3
qless qm Qsox1 r r-l r2d2 Rab1 Rab10 Rab11 Rab11-RB Rab14 Rab18 Rab2 Rab21 Rab21-RC Rab23 Rab26 Rab27 Rab3-GAP Rab30 Rab35 Rab4 Rab4-RB Rab40 Rab5
Rab6 Rab7 Rab8 Rab8-RA Rab9 Rabex-5 RabGGTa RabX6 Rac1 Rac2 Rack1 Rad1 Rad17 Rad17-RA rad201 Rad23 rad50 Rad51D Rad9 Rae1 Raf RAF2 RagA-B RagC-D Rala
RalGPS Ran Ranbp16 Ranbp21 RanBP3 RanBPM RanGAP ranshi ranshi-RA Rap1 Rap2l RapGAP1 raptor raptor-RA ras Ras64B Ras85D RasGAP1 raskol rasp RASSF8 Rat1 rau Ravus raw
Rb97D Rbbp5 Rbcn-3A Rbcn-3B Rbf Rbf2 Rbfox1 Rbm13 Rbp1 Rbp1-like Rbp2-RB Rbpn-5 Rbsn-5 Rca1 Rcc1 Rcd-1 Rcd2 Rcd4 Rcd5 Rchy1 rdgA rdgB rdgBbeta rdgC Rdh1
rdog rdx Reck RecQ4 RecQ4-RA RecQ5 RecQ5-RB ReepA ReepB Reepl1 ref(2)P Ref1 REG Reg-2 Reg-5 Regnase-1 regucalcin regucalcin-RD Rel Remo rempA Reph repo Reps REPTOR
retm retn Rev1 Rexo5 RfC3 RfC38 RfC4 RFeSP Rfk Rfx Rfx-RA rg Rga Rgk1 Rgl rgn rgr rgr-RA Rh4 Rh5 Rhau rhea rhea-RA Rheb rhi
rho rho-4 rho-6 rho-6-RB rho-7 Rho1 RhoBTB RhoGAP100F RhoGAP15B RhoGAP15B-RB RhoGAP18B RhoGAP18B-RD RhoGAP19D RhoGAP1A RhoGAP54D RhoGAP68F RhoGAP71E RhoGAP92B RhoGAP93B RhoGAPp190 RhoGDI RhoGEF3 RhoGEF4 RhoL RhoU
Rhp Ric ric8a Rich rictor Rif1 Rift rig Rilpl Rim2 rin Rint1 RIOK2 Rip11 Ripalpha rl Rlb1 Rlip Rm62 Rme-8 Rme-8-RA RN-tre RNASEK RNaseZ Rnb
Rnf11 Rnf146 RNF220 rngo rnh1 Rnmt rno Rnp4F RnpS1 RnrL RnrS ro robl robls54B robo-RB robo1 robo2 Roc1a Roc2 rod Roe1 rogdi roh Rok rols
Rop roq rost row RPA1 RPA2 RPA3 Rpe Rph Rpi rpk rpk-RA RpL10 RpL10Ab RpL11 RpL12 RpL13 RpL13A RpL14 RpL15 RpL15-RB RpL17 RpL18 RpL18A RpL19
RpL21 RpL22 RpL23 RpL23A RpL24 RpL24-like RpL26 RpL27 RpL27A RpL28 RpL29 RpL3 RpL30 RpL31 RpL32 RpL34a RpL34b RpL35 RpL35-RA RpL35A RpL36 RpL36A RpL37-1 RpL38 RpL39
RpL4 RpL40 RpL41 RpL5 RpL6 RpL7 RpL7-like RpL7A RpL8 RpL9 RpLP0 RpLP0-like RpLP1 RpLP2 Rpn1 Rpn10 Rpn11 Rpn12 Rpn13 Rpn2 Rpn3 Rpn5 Rpn6 Rpn7 Rpn8
Rpn9 Rpp14a Rpp14b Rpp20 Rpp21 Rpp25 Rpp30 RpS10a RpS10b RpS11 RpS12 RpS13 RpS14a RpS14b RpS15 RpS15Aa RpS15Ab RpS16 RpS17 RpS18 RpS19a RpS19b RpS2 RpS20 RpS21
RpS23 RpS24 RpS25 RpS26 RpS27 RpS27A RpS28a RpS28b RpS29 RpS3 RpS30 RpS3A RpS4 RpS5a RpS5b RpS6 RpS7 RpS8 RpS9 Rpt1 Rpt2 Rpt3 Rpt3R Rpt4 Rpt4-RA
Rpt5 Rpt6 Rpt6R Rrp1 Rrp4 Rrp4-RA Rrp40 Rrp42 Rrp45 Rrp46 Rrp47 Rrp5 Rrp6 Rrp6-RB Rs1 Rsbp15 Rsph1 Rsph3 rswl Rtc1 RtcB rtet Rtf1 RtGEF Rtnl1
Rtnl1-RD Rtnl2 rtv Rubicon rudhira rumi rump run rush rut rux RYBP RyR S S2P S6k S6kII S6KL SA1 SA2 Sac1 Saf-B Saf6 Saf6-RA SAK
sals Sam-S SamDC Samtor Samuel san sano Sans Sap-r Sap130 Sap30 Sap47 Sar1 Sara Sarm Sas-6 Sas10 sav sax sax-RA sax-RB Saysd1 sba sbb Sbds
Sbf sbm Sbp2 Sc2 Sc2-RA SC35 SC35-RB sca scaf scaf6 SCaMC Scamp SCAP SCAR SCAR-RA scat SCCRO3 SCCRO4 Sce sced scf Scgalpha Scgbeta schlank Scm
scny SCOT Scox Scp2 ScpX Scr scra scramb1 scramb2 scrib Scsalpha1 Scsalpha2 ScsbetaA ScsbetaG scu scyl sd sda Sdb Sdc Sdhaf3 SdhB SdhBL SdhC SdhD
sdk sdt sdt-RB sea Sec10 Sec13 Sec15 Sec16 Sec20 Sec22 Sec23 sec24-RA Sec24AB Sec24CD Sec3 Sec31 Sec61alpha Sec61beta SEC61G1 Sec61gamma Sec63 Sec71 Sec8 Secp43 SecS
sei Seipin sel SelG SelR SelT Sem1 Sema1a Sema1b Sema2a Sema2b Sema5c senju Sep4-RG Sep5-RB Septin1 Septin2 Septin4 Septin5 Ser SERCA Serinc SerT sesB Sesn
Set Set2 Set8 Setd3 Setx sev SF1 SF1-RA SF2 Sf3a1 Sf3a2 Sf3b1 Sf3b2 Sf3b3 Sf3b6 sff sfl Sfmbt Sfp26Ad Sfxn1-3 Sfxn2 Sgf11 Sgf29 sgg sgl
sgll Sgs3 Sgt Sgt1 Sh Sh3beta SH3PX1 Shab shakB shams Shark Shawn Shc shep shf shg shi Shmt shn shn-RC shop shot shps shrb Shrm
shtd shu shv sicily sick side-II sif Sik3 Sil1 sima simj Sin-RC Sin1 Sin3A sina sinu sip2 sip2-RC sip2-RD sip3 Sirt1 Sirt2 Sirt4 Sirt6 Sirt7
Sirup siz Sk2 skd Ski6 SKIP Skp2 SkpA SkpB skpB-RA sktl sky sl slam slbo Slbp Slc25A46a Slc45-1 SLC5A11 Sld5 sle slgA Slh sli Slik
slim Slip1 SLIRP1 SLIRP2 sll Slmap slmb slmo slo SLO2 sloth2 Slu7 slv slx1 sm SmB SMC1 SMC2 SMC3 SMC5 SMC6 SmD1 SmD2 SmD3 SmE
SmF smg Smg5 Smg6 smid Smn smo Smox smp-30 Smr Sms SMSr Smu1 Smug Smurf Smyd3 Smyd4-1 Smyd4-4 Smyd5 sn snama Snap24 Snap25 Snap29 Snapin
snf SNF4Agamma sni Snm1 sno Snoo Snoo-RD Snp sNPF snRNP-U1-70K snRNP-U1-C SNRPG Snx1 Snx16 Snx21 Snx27 Snx3 Snx6 so Sobp Socs16D Socs16D-RA Socs36E Sod1 Sod2
sofe sog sol solo Son sordd1 Sos soti sov sowah Sox102F Sox14 Sox21a Sox21b SoxN SP1173 sp3 spag SPARC spartin spas Spase12 Spase22-23 Spase25 Spc105R
Spc105R-RA Spc25 spd-2 spdi SpdS Spec2 spel1 spen Spf30 Spf45 spg SPH93 spi spict spidey spin Spindly spir spirit Spn spn-A spn-B spn-F Spn-RA Spn27A
Spn28Db Spn42Da Spn42Db Spn42Dc Spn55B Spn77Bb Spn88Ea Spn88Eb SPoCk SPoCk-RC spoon Spp SppL Spps Spred spri Sps1 Sps2 Spt Spt-I Spt20 spt4 Spt6 Spt7 Spx
spz spz6 sqd sqh Sqor squ sqz sr sra Sras Src42A Src64B SREBP Srg3 srl Srlp srp Srp14 Srp14-RB Srp19 Srp54k Srp68 Srp72 Srp9 SRPK
SRPK-RA SRPK-RB SRPK-RC SrpRbeta Srrm1 Srrm234 srw Sry-alpha Sry-beta Sry-delta ss Ssadh Ssb-c31a Ssdp Ssdp-RB Sse ssh Ssl1 ssp ssp2 ssp3 SsRbeta Ssrp Ssu72 ssx
sta stai stai-RB Stam Start1 stas Stat92E stau stc stck ste24a step stg sti stil Stim Sting Stip1 stj stj-RB stl Stlk stmA Stoml2 strat
Strica Strip Strump Stt3A Stt3B STUB1 stv stwl stx sty Su(dx) su(f) Su(fu) Su(H) su(Hw) Su(P) su(r) su(sable) Su(Tpl) Su(var)2-10 Su(var)2-10-RG Su(var)2-10-RI Su(var)2-HP2 Su(var)205 Su(var)3-3
Su(var)3-7 Su(var)3-9 su(w[a]) Su(z)12 Su(z)2 sub subdued Sucb-RA sug Sulf1 Sumo sun superdeath Sur-8 Surf4 Surf6 sut1 SuUR Suv3 Svil Svip svr sw swa swi2
SWIP Swip-1 swm sws Sws1 Swt1 sxc Sxl Syb syd Sym Syn1 Syn2 Syn2-RE Synd syndapin Syngr Synj Syp Sys1 Syt14 Sytalpha Syx13 Syx16 Syx17
Syx18 Syx1A Syx5 Syx6 Syx7 Syx8 t T48 Tab2 tacc tacc-RA tacc-RE Taf1 Taf10 Taf10b Taf11 Taf12 Taf13 TAF1B TAF1C-like Taf2 Taf3 Taf4 Taf5 Taf6
Taf7 Taf8 Taf9 Tailor Tak1 Taldo tamo Tango1 Tango10 Tango11 Tango14 Tango2 Tango5 Tango6 Tango9 tank tant Tao Tap42 tapas Tapdelta tara Targ1 Targ2 Targ3
Task6 Tasp1 tau tay Taz Tb Tbc1d15-17 Tbc1d22 TBC1D23 TBC1D5 Tbc1d8-9 Tbca Tbcb Tbcc Tbcd Tbce Tbh Tbp TBPH Tcs6 Tctp Tdg Tdrd3 tea tef
tefu Teh1 tei tej Tektin-C temp Ten-a Ten-m Tep2 Tep3 Tep4 TepIV-RA TER94 Tet tex tey TFAM Tfb1 Tfb4 Tfb5 TfIIA-L TfIIA-S TfIIB TfIIEalpha TfIIEbeta
TfIIFalpha TfIIFbeta TfIIS Tg Tgi tgo Tgs1 Tgt TH1 THADA Thd1-RA THG tHMG1 tHMG2 thoc5 thoc7 Thor thr ThrRS ths ths-RA Tif-IA Tig Tim10 Tim17b
Tim17b1 Tim22 Tim23 Tim8 Tim9a Tim9b timeout tin Tina-1 tinc Tip60 Tis11 tko tkv tkv-RA tkv-RC Tl Tlk tlk-RC Tm1 TM4SF TM9SF2 TM9SF3 TM9SF4 Tmem18
Tmem214 TMEM216 Tmem63 Tmep Tmf Tmhs tmod tmod-RA tmod-RC TMS1-RA Tmtc3 Tmx3 tna tna-RB Tnks Tnpo Tnpo-SR Tob toc toc-RF tok Toll-7 Tollo Tom20 Tom40
Tom7 Tom70 Tomosyn Top1 Top2 Top3alpha Top3beta Topors mTor TORIP Torsin tos tou tow TP53INP Tpc1 Tpi TpnC73F TppII Tpr2 Tpst Tpt tra tra2 Traf4
Traf6 tral TRAM Trap1 trbd trbl trc Trc8 Tre1 Treh trem Tret1-1 Trf Trf2 Trf4-1 Trf4-2 trio trio-RA trio-RE Trissin Trl trmt10a trmt44 Trmt6 Trmt61
trol Trp1 Trp1-RB Trpgamma Trpm TrpRS TrpRS-m Trs20 trsn trus trx Trx2 Trxr1 TrxT Try29F Ts Tsc1 Tsen2 Tsen34 Tsen54 Tsf2 Tsf3 TSG101 tsh Tsp
Tsp26A Tsp39D Tsp3A Tsp42Ed Tsp42Ee Tsp42Ef Tsp42Ej Tsp42El Tsp47F Tsp66E Tsp86D Tsp96F Tsp97E Tspo tsr Tsr1 tsu Ttc1 Ttc19 Ttc7 Ttd14 tth Tti1 ttk TTLL12
TTLL15 TTLL4A TTLL4B TTLL5 ttm50 ttv tty tub tud Tudor-SN tum tun Tusp Tusp-RC tweek twf twin twit twr tws twz tx Txl tyf tyn
TyrRS TyrRS-m tzn U2A U2af38 U2af50 U3-55K U4-U6-60K Uba1 Uba2 Uba3 Uba5 Ubc10 Ubc2 Ubc4 Ubc6 Ubc7 UbcE2H UbcE2M Ube3a Ube4B Ubi-p5E Ubi-p63E ubl UBL3
Ublcp1 Ubqn Ubr1 Ubr3 Uch-L5 Uck Ucp4A udd udt Uev1A Ufc1 Ufd1 Ufl1 Ugalt Uggt UGP UGP-RE Ugt302C1 Ugt316A1 Ugt35C1 Ugt35D1 Ugt36A1 Ugt36F1 Ugt37D1 Ugt49B1
Ugt50B3 Ugt86Dd-RB UK114 Ulp1 unc unc-104 Unc-115a unc-119 unc-13 unc-13-RB unc-13-RC unc-4 unc-45 unc-5 Unc-76 uncNacbeta und unk uno Unr upd2 upd3 Upf1 Upf2 Upf3
upSET UQCR-11 UQCR-14 UQCR-6.4 UQCR-C1 UQCR-C2 UQCR-Q uri Urod Use1 Usf Usf-RB ush usp Usp1 Usp10 Usp12-46 Usp14 Usp15-31 Usp16-45 Usp2 Usp30 Usp32 Usp39 Usp47
Usp5 Usp7 Usp8 Utx Uxs Uxt uzip ValRS Vamp7 Vang vap Vap33 vari vari-RB vas Vav veil velo Veneno ver vers vfl-RB vg Vha100-1 Vha100-2
Vha100-4 Vha13 Vha16-1 Vha16-5 Vha26 Vha36-1 Vha44 Vha55 Vha68-1 Vha68-2 VhaAC39-1 VhaAC39-2 VhaAC45 VhaM9.7-a VhaM9.7-b VhaM9.7-c VhaPPA1-1 VhaSFD Vhl viaf vib vig vig2 vih vimar
Vinc vir vir-1 vis vkg vkg-RA vls Vm32E Vmat Vml vn vnc Vps11 Vps13 Vps13B Vps13D Vps16A Vps16B Vps2 Vps20 Vps20-RA Vps24 Vps26 Vps28 Vps29
Vps33B Vps35 Vps36 Vps37B Vps39 Vps4 Vps45 Vps60 Vps8 vret vri Vrp1 Vrp1-RE vsg Vsp37A Vsx1 Vsx2 Vta1 vtd vtd-RA Vti1a Vti1b wac wake wal
wap wapl wash WASp waw Wbp2 wcy wda wdb wde Wdfy2 wdn wdp Wdr24 Wdr33 Wdr37 Wdr62 WDR79 Wdr81 Wdr82 Wdr92 wds wech Wee1 wek
wfs1 wg wge wgn whd wit wkd wls wmd wnd Wnk Wnt5 Wnt6 woc woc-RB wol wrd wrm2 WRNexo Wsck wts wuho wun wun2 wus
Wwox X11L x16 xit xmas XNP Xpac Xpc Xpd Xpd-RA Xport-A Xport-B XRCC1 Xrcc2 Xrp1 Xxylt yata yellow-f2 yem Yeti Yif1 Yip1d1 yip2 yki Ykt6
YL-1 YME1L yps yrt Ythdc1 Ythdf ytr yuri z Z600 Zaf1 ZAP3 Zasp66 ZC3H3 Zcchc7 zda Zdhhc8 zetaCOP zetaCOP-RA zf30C zfh1 zfh2 Zfrp8 Zfrp8-RA Zif
zip Zip102B Zip48C Zip88E Zip89B Zip99C ZIPIC Zir Ziz zld Zmynd8 Zn72D ZnT41F ZnT49B ZnT63C ZnT77C zpg Zpr1 zuc Zw Zw10 Zwilch Zyx
